blood platelet disease
Drosophila melanogaster, Alliance of Genome Resources disease annotations

A blood coagulation disease that is characterized by an abnormal increase or decrease in platelets or platelet dysfunction.

Identifier: DOID:2218
Synonyms: blood platelet disorder; blood platelet disorders; platelet disorder; platelet-type bleeding disorder; thrombocytopathy
Parent terms: is a hemorrhagic disease
Child terms with annotated genes: Stormorken syndrome (2); MYH-9 related disease (1); platelet-type bleeding disorder 16 (2); gray platelet syndrome (2); platelet-type bleeding disorder 10 (3); platelet-type bleeding disorder 19 (3); platelet-type bleeding disorder 17 (1); platelet-type bleeding disorder 15 (1); immunodeficiency 71 (1); X-linked dyserythropoietic anemia (2); von Willebrand's disease (3); thrombocytopenia (67); Glanzmann thrombasthenia 1 (4); platelet storage pool deficiency (23); thrombocytosis (18)
Evidence codes: IEA electronic annotation

Associated genes (9):
- CG7497 (uncharacterized protein): implicated via orthology, IEA based on TBXA2R (Hsa)
- Eph (Eph receptor tyrosine kinase): implicated via orthology, IEA based on EPHB2 (Hsa)
- Ets21C (Ets at 21C): implicated via orthology, IEA based on FLI1 (Hsa)
- Ets65A (Ets at 65A): implicated via orthology, IEA based on FLI1 (Hsa)
- mys (myospheroid): implicated via orthology, IEA based on ITGB3 (Hsa)
- Snmp1 (Sensory neuron membrane protein 1): implicated via orthology, IEA based on CD36 (Hsa)
- Snmp2 (Sensory neuron membrane protein 2): implicated via orthology, IEA based on CD36 (Hsa)
- Tm1 (Tropomyosin 1): implicated via orthology, IEA based on TPM4 (Hsa)
- Tm2 (Tropomyosin 2): implicated via orthology, IEA based on TPM4 (Hsa)

Further genes annotated to more specific terms (96):
- Snapin (SNAP associated protein)
- Act88F (Actin 88F)
- Blos1 (Biogenesis of lysosome-related organelles complex 1, subunit 1)
- Pka-C1 (Protein kinase, cAMP-dependent, catalytic subunit 1)
- Arpc1 (Actin-related protein 2/3 complex, subunit 1)
- mv (mauve)
- alphaTub67C (alpha-Tubulin at 67C)
- CG12069 (uncharacterized protein)
- Ptp10D (Protein tyrosine phosphatase 10D)
- salm (spalt major)
- Actn (alpha actinin)
- Pka-C2 (Protein kinase, cAMP-dependent, catalytic subunit 2)
- Nos (Nitric oxide synthase)
- RabGGTa (Rab geranylgeranyltransferase subunit alpha)
- salr (spalt-related)
- CG8562 (uncharacterized protein)
- p (pink)
- Myb (Myb oncogene-like)
- CG8563 (uncharacterized protein)
- CG17633 (uncharacterized protein)
- Act87E (Actin 87E)
- alphaTub84D (alpha-Tubulin at 84D)
- Act42A (Actin 42A)
- sens-2 (senseless-2)
- Src42A (Src oncogene at 42A)
- CG6788 (uncharacterized protein)
- Hasp (Hig-anchoring scaffold protein)
- CG4017 (uncharacterized protein)
- Lnk (Lnk)
- Gale (UDP-galactose 4'-epimerase)
- Ccz1 (Caffeine, calcium, zinc sensitivity 1)
- srp (serpent)
- g (garnet)
- betaTub56D (beta-Tubulin at 56D)
- CG7560 (uncharacterized protein)
- car (carnation)
- CG34355 (uncharacterized protein)
- Calr (Calreticulin)
- Blos3 (Biogenesis of lysosome-related organelles complex 1, subunit 3)
- scb (scab)
- gb (genderblind)
- hop (hopscotch)
- Act5C (Actin 5C)
- Cyt-c-p (Cytochrome c proximal)
- WASp (WASp)
- Dysb (Dysbindin)
- CG43367 (uncharacterized protein)
- CG8560 (uncharacterized protein)
- Zir (Zizimin-related)
- MRP (Multidrug-Resistance like Protein 1)
- CG8891 (uncharacterized protein)
- Act79B (Actin 79B)
- rb (ruby)
- Rap1 (Rap1 GTPase)
- Stt3B (Catalytic subunit 3B of the oligosaccharyltransferase complex)
- Blos2 (Biogenesis of lysosome-related organelles complex 1, subunit 2)
- CG14562 (uncharacterized protein)
- Ptp4E (Protein tyrosine phosphatase 4E)
- CG4408 (uncharacterized protein)
- CG42264 (uncharacterized protein)
- tsu (tsunagi)
- Rab27 (Rab27)
- CG32379 (uncharacterized protein)
- GATAd (GATAd)
- Blos4 (Biogenesis of lysosome-related organelles complex 1, subunit 4)
- HPS4 (Hermansky-Pudlak Syndrome 4)
- if (inflated)
- Act57B (Actin 57B)
- CG2915 (uncharacterized protein)
- CG10681 (uncharacterized protein)
- aop (anterior open)
- Cyt-c-d (Cytochrome c distal)
- CG3108 (uncharacterized protein)
- Spn28Dc (Serpin 28Dc)
- Pldn (Pallidin)
- Stim (Stromal interaction molecule)
- gwl (greatwall)
- su(r) (suppressor of rudimentary)
- betaTub60D (beta-Tubulin at 60D)
- betaTub85D (beta-Tubulin at 85D)
- alphaTub84B (alpha-Tubulin at 84B)
- ItgaPS4 (Integrin alphaPS4 subunit)
- HPS1 (Hermansky-Pudlak Syndrome 1)
- Muted (muted)
- CG9095 (uncharacterized protein)
- betaTub97EF (beta-Tubulin at 97EF)
- CG8539 (uncharacterized protein)
- alphaTub85E (alpha-Tubulin at 85E)
- zip (zipper)
- CG18417 (uncharacterized protein)
- knk (knickkopf)
- Rab32 (Rab32)
- Unc-76 (Uncoordinated 76)
- ldbr (lariat debranching enzyme)
- Orai (orai)
- CG3294 (uncharacterized protein)
